Compound: GABOXADOL
Species: Homo sapiens
Database: DGIdb

Targets (17):
- GABRA2 (gamma-aminobutyric acid type A receptor subunit alpha2): agonist; ChEMBL, GuideToPharmacology, TdgClinicalTrial
- GABRA5 (gamma-aminobutyric acid type A receptor subunit alpha5): agonist; ChEMBL, GuideToPharmacology, TdgClinicalTrial
- GABRE (gamma-aminobutyric acid type A receptor subunit epsilon): TdgClinicalTrial
- GABRA1 (gamma-aminobutyric acid type A receptor subunit alpha1): agonist; ChEMBL, GuideToPharmacology, TdgClinicalTrial
- GABRA4 (gamma-aminobutyric acid type A receptor subunit alpha4): agonist; ChEMBL, GuideToPharmacology, TdgClinicalTrial
- GABRG1 (gamma-aminobutyric acid type A receptor subunit gamma1): TdgClinicalTrial
- GABRA6 (gamma-aminobutyric acid type A receptor subunit alpha6): agonist; ChEMBL, GuideToPharmacology, TdgClinicalTrial
- GABRA3 (gamma-aminobutyric acid type A receptor subunit alpha3): agonist; ChEMBL, GuideToPharmacology, TdgClinicalTrial
- GABRR2 (gamma-aminobutyric acid type A receptor subunit rho2): inhibitor; GuideToPharmacology
- GABRB2 (gamma-aminobutyric acid type A receptor subunit beta2): agonist; ChEMBL, TdgClinicalTrial
- GABRB3 (gamma-aminobutyric acid type A receptor subunit beta3): agonist; ChEMBL, TdgClinicalTrial
- GABRR3 (gamma-aminobutyric acid type A receptor subunit rho3): inhibitor; GuideToPharmacology
- GABRD (gamma-aminobutyric acid type A receptor subunit delta): agonist; GuideToPharmacology, TTD
- GABRB1 (gamma-aminobutyric acid type A receptor subunit beta1): agonist; ChEMBL, TdgClinicalTrial
- GABRR1 (gamma-aminobutyric acid type A receptor subunit rho1): inhibitor; GuideToPharmacology
- GABRP (gamma-aminobutyric acid type A receptor subunit pi): TdgClinicalTrial
- GABRG2 (gamma-aminobutyric acid type A receptor subunit gamma2): TdgClinicalTrial
